# nuclear polyadenylation-dependent antisense transcript catabolic process

Organism: Macaca mulatta
Source: Gene Ontology annotations
Aspect: biological process
Evidence codes: IBA biological aspect of ancestor

The chemical reactions and pathways occurring in the nucleus and resulting in the breakdown of an antisense transcript, initiated by the enzymatic addition of a sequence of adenylyl residues (polyadenylation) at the 3' end the target antisense transcript.

Genes annotated directly (1):
- EXOSC10 (exosome component 10): involved in, IBA

Identifier: GO:0071040
Parent terms: is a antisense RNA transcript catabolic process
